Organism: Homo sapiens
Source: miEAA, miRTarBase mature

microRNAs (5):
hsa-miR-125b-5p, hsa-miR-335-5p, hsa-miR-10b-5p, hsa-miR-30a-5p, hsa-miR-10a-5p

microRNA set: LSS
